# protein localization to lysosome (GO:0061462)

Organism: Homo sapiens
Source: miEAA, GO Annotations indirect mature

microRNAs (155):
hsa-let-7b-5p, hsa-miR-101-3p, hsa-miR-106b-3p, hsa-miR-1180-5p, hsa-miR-1225-3p, hsa-miR-1237-3p, hsa-miR-124-3p, hsa-miR-1245a, hsa-miR-1248, hsa-miR-1260b, hsa-miR-1265, hsa-miR-1272, hsa-miR-1305, hsa-miR-132-3p, hsa-miR-140-3p, hsa-miR-146b-3p, hsa-miR-148b-3p, hsa-miR-155-5p, hsa-miR-15a-5p, hsa-miR-15b-5p, hsa-miR-16-5p, hsa-miR-183-5p, hsa-miR-190a-3p, hsa-miR-192-5p, hsa-miR-193b-3p,
hsa-miR-195-5p, hsa-miR-19b-3p, hsa-miR-203a-3p, hsa-miR-21-5p, hsa-miR-214-3p, hsa-miR-215-5p, hsa-miR-221-3p, hsa-miR-2278, hsa-miR-30c-5p, hsa-miR-3127-3p, hsa-miR-3148, hsa-miR-3152-3p, hsa-miR-3182, hsa-miR-320a-3p, hsa-miR-331-3p, hsa-miR-335-3p, hsa-miR-335-5p, hsa-miR-338-5p, hsa-miR-339-5p, hsa-miR-33a-5p, hsa-miR-34a-5p, hsa-miR-3619-5p, hsa-miR-3659, hsa-miR-3692-3p, hsa-miR-375-3p,
hsa-miR-376c-3p, hsa-miR-377-5p, hsa-miR-3921, hsa-miR-3937, hsa-miR-423-3p, hsa-miR-423-5p, hsa-miR-424-5p, hsa-miR-4330, hsa-miR-4421, hsa-miR-4426, hsa-miR-4433b-5p, hsa-miR-4493, hsa-miR-4496, hsa-miR-4524a-5p, hsa-miR-4524b-5p, hsa-miR-4632-3p, hsa-miR-4643, hsa-miR-4647, hsa-miR-4649-3p, hsa-miR-4653-5p, hsa-miR-4656, hsa-miR-4658, hsa-miR-4662b, hsa-miR-4667-3p, hsa-miR-4672,
hsa-miR-4707-3p, hsa-miR-4713-5p, hsa-miR-4722-5p, hsa-miR-4725-5p, hsa-miR-4743-3p, hsa-miR-4743-5p, hsa-miR-4789-5p, hsa-miR-497-5p, hsa-miR-501-5p, hsa-miR-503-5p, hsa-miR-508-5p, hsa-miR-5088-3p, hsa-miR-5092, hsa-miR-518a-5p, hsa-miR-520a-5p, hsa-miR-520b-3p, hsa-miR-520g-3p, hsa-miR-520h, hsa-miR-525-5p, hsa-miR-527, hsa-miR-548e-5p, hsa-miR-548p, hsa-miR-552-3p, hsa-miR-5571-5p, hsa-miR-5699-3p,
hsa-miR-5702, hsa-miR-574-5p, hsa-miR-582-5p, hsa-miR-593-3p, hsa-miR-595, hsa-miR-605-3p, hsa-miR-605-5p, hsa-miR-607, hsa-miR-6086, hsa-miR-6126, hsa-miR-6128, hsa-miR-615-3p, hsa-miR-6165, hsa-miR-619-3p, hsa-miR-629-3p, hsa-miR-640, hsa-miR-644a, hsa-miR-646, hsa-miR-6501-3p, hsa-miR-6504-3p, hsa-miR-6513-3p, hsa-miR-652-3p, hsa-miR-653-5p, hsa-miR-655-5p, hsa-miR-663b,
hsa-miR-6756-3p, hsa-miR-6768-5p, hsa-miR-6779-3p, hsa-miR-6790-3p, hsa-miR-6790-5p, hsa-miR-6808-3p, hsa-miR-6818-3p, hsa-miR-6821-3p, hsa-miR-6838-5p, hsa-miR-6845-3p, hsa-miR-6864-5p, hsa-miR-6867-3p, hsa-miR-6868-3p, hsa-miR-6888-3p, hsa-miR-6895-3p, hsa-miR-7-5p, hsa-miR-7108-3p, hsa-miR-7108-5p, hsa-miR-7114-3p, hsa-miR-7162-3p, hsa-miR-761, hsa-miR-766-3p, hsa-miR-769-3p, hsa-miR-7973, hsa-miR-8070,
hsa-miR-8077, hsa-miR-8079, hsa-miR-8080, hsa-miR-92a-3p, hsa-miR-93-5p
